GO term: positive regulation of protein targeting to membrane
Species: Mus musculus
Database: Gene Ontology annotations
Description: Any process that increases the frequency, rate or extent of the process of directing proteins towards a membrane, usually using signals contained within the protein.
Identifier: GO:0090314
Parent terms: is a positive regulation of cellular process; is a regulation of protein targeting to membrane; is a positive regulation of establishment of protein localization
Regulates: positively regulates protein targeting to membrane
Aspect: biological process
Evidence codes: IBA biological aspect of ancestor; IDA direct assay; IEA electronic annotation; IGI genetic interaction; IMP mutant phenotype; ISO sequence orthology; ISS sequence or structural similarity

Genes annotated directly (20):
- Tcaf1 (TRPM8 channel-associated factor 1): involved in, IBA; IEA; ISO
- Pdzk1 (PDZ domain containing 1): involved in, IMP PMID:16141316
- Myo1c (myosin IC): acts upstream of or within, IDA PMID:12490950; IMP PMID:12490950
- Hras (Hras proto-oncogene, GTPase): involved in, IEA; ISO
- Prnp (prion protein): involved in, IGI with Fyn (occurs in cerebral cortex neuron; part of response to amyloid-beta; has input Grin2b; regulates calcium ion import across plasma membrane) PMID:22820466
- C2cd5 (C2 calcium-dependent domain containing 5): involved in, ISS; IBA; ISO
- Itgam (integrin alpha M): involved in, IMP (occurs in midbrain; occurs in glial cell; part of cellular response to stress; regulates transport of Ncf1) PMID:18981141
- Itgb1bp1 (integrin beta 1 binding protein 1): involved in, IDA PMID:16741948; IDA PMID:17654484
- Cdk5 (cyclin dependent kinase 5): acts upstream of or within, IMP PMID:18054859
- Actr3 (ARP3 actin-related protein 3): involved in, ISO; IEA
- Fyn (Fyn proto-oncogene, Src family tyrosine kinase): involved in, IGI with Prnp (occurs in cerebral cortex neuron; part of response to amyloid-beta; has input Grin2b; regulates calcium ion import across plasma membrane) PMID:22820466
- Cdk5r1 (cyclin dependent kinase 5, regulatory subunit 1): acts upstream of or within, IDA PMID:18054859
- Kcnb1 (potassium voltage gated channel, Shab-related subfamily, member 1): involved in, ISS; ISO; IEA
- Cib1 (calcium and integrin binding 1): involved in, ISS; ISO
- Ccl2 (C-C motif chemokine ligand 2): involved in, ISO; IEA
- Ank3 (ankyrin 3, epithelial): involved in, ISS; ISO
- Stom (stomatin): involved in, IMP (has input UniProtKB:Q9WMX2-PRO_0000037552) PMID:25262680
- Mtcl1 (microtubule crosslinking factor 1): involved in, IDA PMID:23902687
- Chp1 (calcineurin-like EF hand protein 1): involved in, ISS
- Akt2 (Akt serine/threonine kinase 2): involved in, IMP PMID:21907143

Genes annotated directly: involved in, ISO (6):
- Arpc2 (actin related protein 2/3 complex, subunit 2)
- Cacnb3 (calcium channel, voltage-dependent, beta 3 subunit)
- Grin2a (glutamate receptor, ionotropic, NMDA2A (epsilon 1))
- Hpca (hippocalcin)
- Pak1 (p21 (RAC1) activated kinase 1)
- Tent2 (terminal nucleotidyltransferase 2)

Genes annotated directly: involved in, ISS; IEA; ISO (4):
Cemip Erbb2 Mief1 Mief2

Complexes and other annotated entities (1):
- Integrin alphaM-beta2 complex: involved in, IMP (occurs in midbrain; occurs in glial cell; part of cellular response to stress) PMID:18981141
